Organism: Mus musculus
Source: miEAA, GO Annotations indirect mature

microRNAs (16):
- mmu-miR-144-3p
- mmu-miR-17-5p
- mmu-miR-223-3p
- mmu-miR-26a-5p
- mmu-miR-301b-3p
- mmu-miR-33-3p
- mmu-miR-33-5p
- mmu-miR-340-5p
- mmu-miR-381-3p
- mmu-miR-425-5p
- mmu-miR-467f
- mmu-miR-539-3p
- mmu-miR-669b-5p
- mmu-miR-669m-3p
- mmu-miR-758-3p
- mmu-miR-9-5p

microRNA set: phospholipid transporter activity (GO:0005548)
